Gene set: PITX2 mouse
Species: Mus musculus
Database: Enrichr library TRRUST Transcription Factors 2019
Set type: curated targets of a transcription factor
Resource: https://www.grnpedia.org/trrust/

Genes (24):
- Amelx (amelogenin, X-linked)
- Bmp4 (bone morphogenetic protein 4)
- Depdc1b (DEP domain containing 1B)
- Dlx2 (distal-less homeobox 2)
- Foxj1 (forkhead box J1)
- Fshb (follicle stimulating hormone beta)
- Gad1 (glutamate decarboxylase 1)
- Gata4 (GATA binding protein 4)
- Hesx1 (homeobox gene expressed in ES cells)
- Isl1 (ISL1 transcription factor, LIM/homeodomain)
- Lef1 (lymphoid enhancer binding factor 1)
- Tbx1 (T-box 1)
- Mef2c (myocyte enhancer factor 2C)
- Mga (MAX gene associated)
- Myf5 (myogenic factor 5)
- Myod1 (myogenic differentiation 1)
- Nr5a1 (nuclear receptor subfamily 5, group A, member 1)
- Plod1 (procollagen-lysine, 2-oxoglutarate 5-dioxygenase 1)
- Tbx15 (T-box 15)
- Tbx2 (T-box 2)
- Tbx4 (T-box 4)
- Tbx5 (T-box 5)
- Tbx6 (T-box 6)
- Tpt1 (tumor protein, translationally-controlled 1)
